# ZNF700 (zinc finger protein 700)

Organism: Homo sapiens
Source: ChEA3 tissue library, retina
Content: genes co-expressed with the factor in samples of this tissue

Co-expressed genes (300):
ZNF136 MORC3 ZNF443 ZNF780B ZNF841 BRWD3 DYRK1A BRWD1 ZNF625 URI1 ZNF577 USP10 ZNF14 ZNF180 ZNF543 CRKL ZNF418 WNK3 SCML1 ZNF24 ATRX USP16 TAF1 TRAPPC8 TADA2A
THOC2 DIP2A RBM39 ZNF254 BACH1 CHD6 GPRASP3 ZNF573 ZNF417 EID2B ZNF799 COX11 BTBD3 ZNF569 ZNF461 ZNF112 MOSMO STAG2 ZNF737 PCMTD2 LTN1 PRPSAP2 ZNF763 ZNF880 POLI
ZNF491 OFD1 ZIM2 GPM6B TTBK2 CTC-359D24.3 ZBTB46 ZNF271P ZNF790 CRNKL1 ZNF253 RLIM ZNF227 NAB1 RP11-255H23.2 INTS6L TMX4 RABEP1 ZNF181 AC074141.3 TAF9B KDM6A ZNF350 NRIP1 ZNF260
ZNF544 ZNF420 PRKD3 HTATSF1 SUGP2 XIAP GABPA RBM11 ZNF709 ANP32A ZFP30 ZNF432 LRRC49 ANKRD12 HMGN1 COIL CLPX RP11-849F2.7 ZNF594 MSI2 ZNF337 VMA21 GLCE ZNF606 QRICH2
PPM1B RHOT1 POLA1 ZNF776 SPECC1L SLC9A6 TIAM1 SPOP ZNF823 UBA2 VBP1 MINDY2 ZNF699 ZFP1 ZNF329 SUZ12P1 FAM199X ZFX ZNF230 ZNF30 LRRC37B ZNF160 ZIK1 PEG3 CEP44
ZNF534 INTS2 BBS2 ZNF615 ANP32E HSDL1 ZNF540 APH1B BRD1 EWSR1 CHD2 PPP3R1 NAP1L3 ZNF507 RPRD1A POLR3F ZNF550 TRPV1 CT45A11P ZNF211 ZFP14 TMLHE FEM1B AC074141.1 ZNF833P
ZNF772 PIAS1 DENND4A AKAP10 TMEM170A VN1R107P RELCH ZNF578 TCEAL7 PDE8A RAD54B CECR2 ZBTB14 ZNF91 MTMR3 TRPC1 KLHL15 RAB39B UBR7 TLK2 ZNF607 ARHGAP12 USP1 GK ZNF586
CASP8AP2 TASP1 SLTM CCSAP GPRASP2 SPIN3 CEP95 PHF20 AGTPBP1 PAFAH1B1 AFTPH ZNF134 TTC33 TARS3 SUZ12 KCTD15 ESF1 PRKAR1A ZSCAN29 AZIN1 LETM1P2 LSM14A RMC1 PAXBP1 UBE3A
CFAP47 TTC3 ESCO1 CEP192 YPEL2 PAK3 SKA2 DLG3 ZNF304 MMD SCML2 CCP110 PAK5 DSN1 YY1AP1 ZNF146 SERINC1 ZNF302 ZNF627 NUFIP2 FAM171B WDR47 CEACAM16 CHIC1 ZNF792
EPB41L5 ABHD17B FAM217B CAMSAP1 H2AZ2 SAXO6 CDK5RAP1 ZNF791 SCAPER SLC4A7 TXNDC16 ZNF616 BSPH1 SS18L1 GPRASP1 ZNF781 CTD-2666L21.1 NAPSB CACNA1F ZNF564 BIVM-ERCC5 C21orf91 TCF20 SV2B AF165138.7
NFATC3 CTD-3018O17.5 WDR7 RNF138 FAM20B ZNF433 VEZF1 MTNAP1 LRRC37A16P NEXMIF ITSN1 EIF1AX TENM1 SEC62 KRABD2 ARK2N ZSWIM3 ATAD1 ZNF671 ZNF536 PNMA8A CHD9 CRX TAOK1 CSTF1
MAP3K1 ABCA10 FSD1L DPP8 ZNF570 HNRNPH2 CADM2 FMR1 MICU3 RRP1B AKTIP FSBP RAB28 GUCY2F IGSF11 PGRMC1 EXOC6 ZNF558 MFSD8 ARL6IP1 AIPL1 ZNF770 WBP2NL MIS12 ZNF514
